microRNA set: homeostasis of number of cells within a tissue (GO:0048873)
Species: Rattus norvegicus
Database: miEAA, GO Annotations indirect mature

microRNAs (12):
- rno-let-7a-5p
- rno-miR-1-3p
- rno-miR-101a-3p
- rno-miR-124-3p
- rno-miR-150-5p
- rno-miR-15b-5p
- rno-miR-16-5p
- rno-miR-203a-3p
- rno-miR-29a-3p
- rno-miR-29b-3p
- rno-miR-34a-3p
- rno-miR-34a-5p
